estrogen
Homo sapiens, Harmonizome dataset Phosphosite Textmining Biological Term Annotations

Set type: biological term
Association: protein-biological term associations by occurrence of biological term in abstracts of publications describing phosphosite on protein
Measurement: association by text-mining

Genes (94):
IRS1 CHEK1 GATA4 NOS3 JUNB MED1 PGRMC1 MAPK3 H3-3A NR5A2 CDK1 STAT5B ITGB3BP MAP2K1 MAPK14 RPS6KA1 NCOA6 FLII CYP19A1 RPS6KB1 STMN1 MAP3K5 MAP3K11 PIK3R1 STAT3
CDK10 FOSL1 PRKCI CREBBP GSK3A PRKCA STAT1 RXRA POU1F1 SYN1 WWOX PHLDA1 ELK1 PIN1 MSN PPP2CA MAPK8 CAPN2 GSK3B TFRC TP53 FOS ESRRA CCND1 PRKCB
ESRRG PRKCD HMGN1 TRPV1 RAF1 IGF1R PRKCQ CFL1 MDM2 PRKCZ MAPK9 LIMK1 PRKAA2 RPS6 NCOA3 STAT5A ERBB2 PELP1 FOXO3 NCOA2 TOPBP1 SRC CARM1 H3C1 EGFR
WASF1 POLR2A BRCA1 AKT2 UGT2B7 WBP2 GATA3 RB1 JUN ACACA MAPK1 AKT1 SHC1 ESR1 EZR ESR2 BAD CAMK2A GRIA1
